Organism: Homo sapiens
Source: miEAA, miRTarBase mature

microRNAs (11):
- hsa-miR-124-5p
- hsa-miR-1273c
- hsa-miR-26b-5p
- hsa-miR-3180-5p
- hsa-miR-3683
- hsa-miR-488-5p
- hsa-miR-501-5p
- hsa-miR-520a-5p
- hsa-miR-525-5p
- hsa-miR-628-5p
- hsa-miR-877-5p

microRNA set: NELFE
